microRNA set: placenta blood vessel development (GO:0060674)
Species: Homo sapiens
Database: miEAA, GO Annotations indirect mature

microRNAs (132):
- hsa-miR-5192
- hsa-miR-548am-5p
- hsa-miR-548ak
- hsa-miR-548aq-5p
- hsa-miR-548c-5p
- hsa-miR-377-3p
- hsa-miR-429
- hsa-miR-548au-5p
- hsa-miR-200c-3p
- hsa-miR-451a
- hsa-miR-152-3p
- hsa-miR-6836-5p
- hsa-miR-548b-5p
- hsa-miR-148b-3p
- hsa-miR-4704-3p
- hsa-miR-4306
- hsa-miR-4462
- hsa-miR-484
- hsa-miR-6847-5p
- hsa-miR-590-5p
- hsa-miR-6749-3p
- hsa-miR-888-3p
- hsa-miR-5591-5p
- hsa-miR-4467
- hsa-miR-6722-3p
- hsa-miR-148a-3p
- hsa-miR-8084
- hsa-miR-559
- hsa-miR-576-5p
- hsa-miR-200b-3p
- hsa-miR-548i
- hsa-miR-920
- hsa-miR-7107-5p
- hsa-miR-6507-5p
- hsa-miR-1279
- hsa-miR-363-3p
- hsa-miR-324-5p
- hsa-miR-6770-3p
- hsa-miR-548y
- hsa-miR-2277-3p
- hsa-miR-376b-3p
- hsa-miR-548o-5p
- hsa-miR-4300
- hsa-miR-92a-3p
- hsa-miR-1234-3p
- hsa-miR-4688
- hsa-miR-6827-5p
- hsa-miR-1207-5p
- hsa-miR-106b-5p
- hsa-miR-376a-3p
- hsa-miR-3681-3p
- hsa-miR-548d-5p
- hsa-miR-185-5p
- hsa-miR-4325
- hsa-miR-548h-5p
- hsa-miR-3667-3p
- hsa-miR-548a-5p
- hsa-miR-548as-5p
- hsa-miR-6754-5p
- hsa-miR-6824-5p
- hsa-miR-5094
- hsa-miR-32-5p
- hsa-miR-548j-5p
- hsa-miR-3613-3p
- hsa-miR-21-5p
- hsa-miR-6820-5p
- hsa-miR-487a-3p
- hsa-miR-6777-3p
- hsa-miR-6743-5p
- hsa-miR-548ap-5p
- hsa-miR-302f
- hsa-miR-548l
- hsa-miR-4763-3p
- hsa-miR-6789-5p
- hsa-miR-6721-5p
- hsa-miR-26b-5p
- hsa-miR-615-3p
- hsa-miR-17-5p
- hsa-miR-6813-5p
- hsa-miR-4787-5p
- hsa-miR-656-3p
- hsa-miR-20a-5p
- hsa-miR-4441
- hsa-miR-504-5p
- hsa-miR-3192-5p
- hsa-miR-4668-5p
- hsa-miR-6792-3p
- hsa-miR-8485
- hsa-miR-548ar-5p
- hsa-miR-6730-3p
- hsa-miR-1909-3p
- hsa-miR-154-3p
- hsa-miR-548ad-5p
- hsa-miR-19b-1-5p
- hsa-miR-548bb-5p
- hsa-miR-412-3p
- hsa-miR-4263
- hsa-miR-4270
- hsa-miR-367-3p
- hsa-miR-3914
- hsa-miR-6132
- hsa-miR-3620-3p
- hsa-miR-6726-5p
- hsa-miR-548w
- hsa-miR-4257
- hsa-miR-4644
- hsa-miR-145-5p
- hsa-miR-548ab
- hsa-miR-93-5p
- hsa-miR-6090
- hsa-miR-7703
- hsa-miR-6791-5p
- hsa-miR-335-5p
- hsa-miR-4292
- hsa-miR-128-3p
- hsa-miR-548n
- hsa-miR-6085
- hsa-miR-548ay-5p
- hsa-miR-4278
- hsa-miR-25-3p
- hsa-miR-186-5p
- hsa-miR-486-3p
- hsa-miR-3133
- hsa-miR-548ae-5p
- hsa-miR-4691-5p
- hsa-miR-8065
- hsa-miR-92b-3p
- hsa-miR-216a-3p
- hsa-miR-4501
- hsa-miR-6515-3p
- hsa-miR-652-5p
- hsa-miR-127-5p
